calcium ion-regulated exocytosis of neurotransmitter
Canis lupus familiaris, Gene Ontology annotations

The release of a neurotransmitter into the synaptic cleft by exocytosis of synaptic vesicles, where the release step is dependent on a rise in cytosolic calcium ion levels.

Identifier: GO:0048791
Parent terms: is a synaptic vesicle exocytosis; is a calcium-ion regulated exocytosis
Child terms with annotated genes: presynaptic dense core vesicle exocytosis (5)
Aspect: biological process
Evidence codes: IEA electronic annotation

Genes annotated directly: involved in, IEA (15):
- DOC2B (double C2 domain beta)
- RIMS1 (regulating synaptic membrane exocytosis 1)
- RIMS2 (regulating synaptic membrane exocytosis 2)
- RIMS3 (regulating synaptic membrane exocytosis 3)
- RIMS4 (regulating synaptic membrane exocytosis 4)
- STX1B (syntaxin 1B)
- SYT1 (synaptotagmin 1)
- SYT11 (synaptotagmin 11)
- SYT12 (synaptotagmin 12)
- SYT13 (synaptotagmin 13)
- SYT2 (synaptotagmin 2)
- SYT4 (synaptotagmin 4)
- SYT5 (synaptotagmin 5)
- SYT7 (synaptotagmin 7)
- SYT8 (synaptotagmin 8)

Further genes annotated to more specific terms (5):
STXBP2, STXBP3, UNC13A, UNC13B, UNC13C
